Organism: Caenorhabditis elegans
Source: WormBase phenotype annotations

Genes whose perturbation gives this phenotype (57):
- ndub-5 (NADH dehydrogenase): (RNAi) WBPaper00025054
- pdha-1 (Pyruvate dehydrogenase E1 component subunit alpha;putative pyruvate dehydrogenase E1 component subunit alpha, mitochondrial): (RNAi) WBPaper00025054
- pri-2 (DNA primase large subunit): (RNAi) WBPaper00025054
- nduf-7 (putative NADH dehydrogenase): (RNAi) WBPaper00025054
- ndub-7 (NADH dehydrogenase): (RNAi) WBPaper00025054
- Y82E9BR.3 (ATP synthase c subunit): (RNAi) WBPaper00025054
- icd-1 (Transcription factor BTF3 homolog): (RNAi) WBPaper00025054
- mev-1 (Succinate dehydrogenase cytochrome b560 subunit, mitochondrial): (RNAi) WBPaper00025054
- asb-1 (ATP synthase F(0) complex subunit B1, mitochondrial): (RNAi) WBPaper00025054
- kin-18 (Serine/threonine-protein kinase SULU): (RNAi) WBPaper00041637
- F23H11.5 (Deltamethrin resistance protein prag01 domain-containing protein): (RNAi) WBPaper00025054
- nuo-2 (NADH dehydrogenase): (RNAi) WBPaper00025054
- F36A2.7 (Cytochrome c oxidase subunit 4): (RNAi) WBPaper00025054
- phb-1 (Mitochondrial prohibitin complex protein 1): (RNAi) WBPaper00025054
- Y69A2AR.18 (F-ATPase gamma subunit): (RNAi) WBPaper00025054
- ant-1.1 (ADP/ATP translocase): (RNAi) WBPaper00025054
- hsp-6 (Heat shock protein hsp-6): (RNAi) WBPaper00025054
- mina-1 (Messenger RNA-binding inhibitor of apoptosis 1): (RNAi) WBPaper00025054
- F29B9.11 (Cytochrome c oxidase polypeptide VIIc): (RNAi) WBPaper00025054
- rnp-7 (U1 small nuclear ribonucleoprotein 70 kDa): (RNAi) WBPaper00025054
- atp-1 (ATP synthase subunit alpha, mitochondrial): (RNAi) WBPaper00025054
- vps-24 (Charged multivesicular body protein 3): (RNAi) WBPaper00025054
- ndub-2 (putative NADH dehydrogenase): (RNAi) WBPaper00025054
- ogdh-1 (2-oxoglutarate dehydrogenase, mitochondrial;oxoglutarate dehydrogenase (succinyl-transferring)): (RNAi) WBPaper00025054
- eif-1.A (Eukaryotic translation initiation factor 4C): (RNAi) WBPaper00025054
- R53.4 (Putative ATP synthase subunit f, mitochondrial): (RNAi) WBPaper00025054
- prx-3 (Peroxisomal biogenesis factor 3): (RNAi) WBPaper00025054
- ndub-10 (NADH dehydrogenase): (RNAi) WBPaper00025054
- jmjd-4 (Jumonji domain-containing protein 4): (RNAi) WBPaper00025054
- timm-17B.1 (putative mitochondrial import inner membrane translocase subunit tim-17B.1): (RNAi) WBPaper00025054
- dlat-1 (Dihydrolipoyllysine-residue acetyltransferase component of pyruvate dehydrogenase complex, mitochondrial): (RNAi) WBPaper00025054
- atp-2 (ATP synthase subunit beta, mitochondrial): (RNAi) WBPaper00025054
- iars-1 (Isoleucine--tRNA ligase, cytoplasmic): (RNAi) WBPaper00025054
- mom-5 (Protein mom-5): (RNAi) WBPaper00025054
- K07A12.5 (MBD domain-containing protein;Pre-mRNA-splicing factor SLU7;Pre-mRNA-splicing factor SYF2): (RNAi) WBPaper00025054
- ucr-1 (Cytochrome b-c1 complex subunit 1, mitochondrial;Peptidase M16 C-terminal domain-containing protein): (RNAi) WBPaper00025054
- aldo-2 (Fructose-bisphosphate aldolase 2): (RNAi) WBPaper00025054
- atp-5 (ATP synthase subunit d, mitochondrial): (RNAi) WBPaper00025054
- tomm-22 (Mitochondrial import receptor subunit TOM22 homolog): (RNAi) WBPaper00025054
- ndus-8 (putative NADH dehydrogenase): (RNAi) WBPaper00025054
- T01G5.8 (uncharacterized protein): (RNAi) WBPaper00025054
- aco-2 (putative aconitate hydratase, mitochondrial): (RNAi) WBPaper00025054
- ril-1 (RNAi-Induced Longevity): (RNAi) WBPaper00025054
- rpn-9 (26S proteasome non-ATPase regulatory subunit 13): (RNAi) WBPaper00025054
- vps-11 (Vacuolar protein sorting-associated protein 11 homolog): (RNAi) WBPaper00025054
- yars-1 (Tyrosine--tRNA ligase): (RNAi) WBPaper00025054
- nuo-4 (Deoxynucleoside kinase domain-containing protein;NADH dehydrogenase): (RNAi) WBPaper00025054
- idhg-1 (Isocitrate dehydrogenase): (RNAi) WBPaper00025054
- T05H4.11 (DUF4706 domain-containing protein): (RNAi) WBPaper00025054
- F59C6.12 (UPF0598 protein F59C6.12): (RNAi) WBPaper00025054
- cts-1 (putative citrate synthase, mitochondrial): (RNAi) WBPaper00025054
- eif-2Bepsilon (Translation initiation factor eIF2B subunit epsilon): (RNAi) WBPaper00025054
- asg-1 (putative ATP synthase subunit g 1, mitochondrial): (RNAi) WBPaper00025054
- F58F12.1 (ATP synthase subunit delta, mitochondrial): (RNAi) WBPaper00025054
- F42A6.6 (Hikeshi-like N-terminal domain-containing protein;Hikeshi-like domain-containing protein): (RNAi) WBPaper00025054
- tin-44 (putative mitochondrial import inner membrane translocase subunit tin-44): (RNAi) WBPaper00025054
- atp-4 (ATP synthase-coupling factor 6, mitochondrial): (RNAi) WBPaper00025054

Phenotype: general pace of development defective early emb
Variations in the time from pronuclei meeting to furrow initiation during the first cell division compared to control animals.
Identifier: WBPhenotype:0000126
Parent terms: is a general pace of development variant
